Disease: autosomal recessive intellectual developmental disorder 63
Species: Xenopus tropicalis
Database: Alliance of Genome Resources disease annotations
Description: An autosomal recessive intellectual developmental disorder that has material basis in homozygous mutation in the CAMK2A gene on chromosome 5q32.
Identifier: DOID:0081224
Synonyms: INTELLECTUAL DISABILITY, AUTOSOMAL RECESSIVE 63; mental retardation, autosomal recessive 63; MRT63
Parent terms: is a autosomal recessive intellectual developmental disorder
Evidence codes: IEA electronic annotation

Associated genes (1):
- camk2a (calcium/calmodulin dependent protein kinase (CaM kinase) II alpha): implicated via orthology, IEA based on CAMK2A (Hsa)
